# Superior colliculus, motor related, intermediate white layer

Organism: Mus musculus
Source: Enrichr library Allen Brain Atlas
Set type: genes expressed above or below the brain average in a brain structure
Resource: http://www.brain-map.org/

Up-regulated or higher (300):
Abcb4, Abcc6, Abo, Actbl2, Actn2, Adam17, Adcy7, Adra2b, Angpt4, Ankk1, Apln, Aqp2, Areg, Arhgef15, Asgr2, Atp5mc1, Avil, Axin2, Bcl10, Bend6, Bnc2, Btn2a2, C10ORF107, C10ORF82, C19ORF66,
C1ORF162, C1ORF53, C2cd4c, Cachd1, Calcrl, Casp2, Ccdc17, Ccl25, Cdh19, Cdh5, Cdkl1, Chrm2, Chrna9, Cib1, Clgn, Col16a1, Cop1, Coxfa4l2, Cplx3, Crybb3, Crygd, Ctps1, Cubn, Cxcl5, Cxxc4,
Cygb, Cysltr2, Ddx4, Ddx59, Dpp4, Dpy19l2, Dsg4, Dtwd2, Dydc1, DYNLT1, Dzip3, Edem3, Efcab5, Efhc1, Egflam, Elmod2, Epha8, Ephb1, Ergic2, Errfi1, Exd1, Fam151b, Fam180a, Fbxl7, Fcna,
Ffar3, Foxp4, Fxyd3, Gabrr1, Gabrr2, Gata3, Gjb6, Glra3, Gpr33, Gpsm1, Grip2, Grm6, H2ac15, Heatr5a, Hoxb8, Hpse2, Icmt, Ifna4, Ift122, Igbp1, Igfals, Igsf3, Il33, Ildr1, Irx2,
Kat2b, Kcna2, Kcnab3, Kcnd3, Kcnu1, Kif6, Klf2, Klhl17, Krt36, Krt6b, Krt81, Lef1, Leng1, Lims2, LOC102723903, Lrit1, Lrrc3b, Ltbp3, Ly6g6d, Lypd6b, Mab21l1, Mak16, Map4k2, Med1, Mef2a,
Hgf, Mettl15, Mill2, Minpp1, Mmp13, Mmp27, Mmp28, Morn2, Mpl, Mrc1, Mthfs, Myo1h, Naglu, Nap1l2, Nap1l3, Naxe, Ncr1, Nek3, Neto2, Neurod4, Neurog1, Nfatc2, Nfkbib, Nkrf, Noto,
Nova1, Npas1, Npas3, Npb, Npnt, Nr2e1, Nr2f2, Nrk, Ocm, Odam, Oplah, Opn1sw, Oprd1, OR11A1, Or13j1, Or14j1, OR1S1, Or4b1, Or4k1, Or4n5, Or52d1, Or6n1, OR7C1, Osbpl9, Otop2,
Otx2, Pank2, Pcdh18, Pdcd1, Pdcl2, Pde3a, Pde8a, Pex7, Pfas, Pfkfb1, Pglyrp1, Phldb2, Pi15, Pikfyve, Pirb, Pitx2, Pkhd1, Pkib, Plac8l1, Plcb4, Plk5, Plscr5, Poldip3, Pou4f1, Ppara,
Ppp3r2, Prkag3, Prpf4, Prss27, Prss41, Psd4, Ptpmt1, Rab3d, Rag2, Ramp1, Rcan2, Rdx, Rfx6, Ripor3, Rnase11, Rnase12, Rnf111, Rpl27, Rptn, Sars2, Scgn, Sema3f, Sema4d, Sema6a, Slc11a1,
Slc12a5, Slc25a43, Slc2a2, Slc2a9, Slc35h1, Slc4a1ap, Slc5a12, Slc6a20b, Slc7a13, Slc7a6, Slco4c1, SLFN12L, Smpdl3b, Sox14, Sp1, Spag5, Specc1, Spink1, Spo11, Srd5a1, Srpk3, Stat5a, Stx3, Tac1, TAS2R16,
Tbc1d25, Tcerg1l, Tcf7l2, Tfap2b, Thbs2, Tigd2, Tinf2, Tmbim4, Tmem132c, Tmem145, Tmem19, Tmem236, Tmem39a, Tmprss3, Tpd52l1, Traf4, Trpm1, Tssk2, Ttc36, Ttll10, Ttpa, Tufm, Tut4, Txndc8, Tyrp1,
Ubqln2, Vamp1, Vamp5, Vamp7, Vezf1, VN1R4, Vsig10l, Vti1a, Vtn, Vwa5b2, Wbp2nl, Wdr73, Wwtr1, Xkr9, Xpnpep2, Zfp37, Zfp467, Zfp518b, Zfp800, Zfp90, ZNF205, ZNF616, ZNF627, ZNF726, ZNF778

Down-regulated or lower (300):
Ttl, Rab22a, Zfp42, Paics, Nucb2, Ccdc83, C19ORF25, Eddm3b, Ascc2, Pcgf6, Anxa7, Mylk3, Atg4a, SERPINA1, Ufsp1, Mbtd1, C1ORF35, Mrps23, Deup1, Mef2b, Rassf7, Rcsd1, Smyd4, Glo1, Ddah2,
Ubxn6, Trappc5, Msl1, Ipo13, C17ORF70, Nt5m, Trp53inp1, Ears2, Arhgdia, Nfe2, Tspan33, Pnpla2, Creb3l3, Klhl26, Cd3e, Ppox, Ikzf3, Cnot1, Eif2s1, Angpt2, Nsmce1, Retreg1, Sema3e, Txn1, Lman2l,
Wbp4, C19ORF47, C15ORF26, Eif2b4, Naa16, Crtc2, Gtf3c5, Kcnv2, Hspa14, Rad54l, Klhl15, Sec63, Nuak1, Fahd1, C16ORF92, Lgals1, Rps13, Rab3b, Proz, Epx, Gal, Cln3, Fbxo6, Plbd1, Pla2g2c,
Nfil3, Larp1, Bcl7c, Oma1, Trmt5, Syt4, Bid, Morn3, Proc, Rmnd1, Acads, Sdc2, Rnf115, Clptm1l, Aldh18a1, Eno4, Phf23, Abl2, Tmem237, Rpl7l1, Hsd3b7, Atf3, Il16, Spaca4, Rpn1,
N4bp2l1, Gcc2, Gabrg3, Spata13, Gemin4, C1ORF85, Cotl1, Mettl6, Dgkg, Tbck, Eefsec, Bpifb1, Fdft1, Crb2, Carm1, Grin3b, C22ORF23, Sorbs2, Negr1, Slc68a1, Chchd6, Riox2, Hinfp, Rcc1l, Ryr1,
Ybx1, Gpr45, Lins1, Fabp3, Col4a2, Rreb1, Nmb, Srbd1, Abhd2, Lmbr1l, Tomm6, Col2a1, Spryd4, Bub1, Paox, Arf3, Top3b, Cd37, Smg5, Hpgds, Col19a1, Entpd5, Myh4, Trmt6, Osgin1,
Fam53a, Mms19, Tmem9b, Rnf121, Dcdc2a, Tmem168, Fgd2, Comt, Rnps1, Rnf167, Slc41a3, Cxcl10, Tox3, Kcnmb4, Ech1, Dnajb4, Ilf2, Mybpc3, Cfap68, Arx, Adm, Mcrs1, B3gnt8, Egln2, Hsf2,
Ttll3, Dnaja4, Sh3bp5l, Mmut, C1qtnf7, Kpna3, Rabl2, Mpnd, Wnt4, Zfp608, C3ORF38, Maml3, Fbxo8, Tpp1, Zfp148, Thop1, Actn4, Egr4, Hs6st3, Bcat2, Lrrc8a, Polr3c, Mlc1, Cisd3, Dhcr7,
Auts2, Borcs5, Chchd5, Rps6kl1, Myo5b, Cd8b1, Atf6, Erlin2, Pnrc2, Kras, Tex22, Nuf2, Homer2, Rexo2, Slc5a7, Csrnp2, Lmo7, Ormdl3, Ilkap, Prelp, Fam162a, Dlx1, Abhd12b, Npas4, Krt23,
Bcorl1, Dhrs1, Hnrnpf, Vat1, Yap1, Runx1, Crim1, Aspdh, Kmt5c, Ndst1, Cdc34, Evi2b, Itgb5, Nup43, Slc26a8, Als2, Jmjd8, Ap4m1, Hook1, Ncstn, Ehd2, Trib2, Ift52, Slc7a1, Marveld2,
C14ORF180, Fhad1, LOC102288414, Bahcc1, Ca12, Eif2b2, Bcl2l2, Tbxas1, Nlrp5, Gtf2h2, Enox2, Lrrc58, Bag2, Zdhhc13, Tcta, Nek7, Adi1, Arr3, Bambi, Arl4a, Poc1a, Mlf1, Pex5, Mrps12, Plod2,
F2, Cmpk1, Guca1a, Apoc2, Fbxl6, Crh, Agfg2, Fgf6, C8ORF37, Ntsr1, C19ORF43, Prss23, Acp2, Glce, Hrh4, Akr1b1, Spata7, Slc25a35, Lmx1b, Fjx1, Scrg1, Tm6sf1, Mrpl27, Reep6, Uso1
